S-adenosylmethionine decarboxylase proenzyme (AMD1)
Therapeutic Target Database, successful target

Gene: AMD1
Synonyms: SamDC; S-adenosylmethioninedecarboxylase; AdoMetDC; AMD
Class: Carbon-carbon lyase
EC number: EC 4.1.1.50
Function: Promotes maintenance and self-renewal of embryonic stem cells, by maintaining spermine levels. Essential for biosynthesis of the polyamines spermidine and spermine.

Drugs by highest clinical status
Approved: Tromethamine (inhibitor)
Phase 2: ORG 34517/34850 (inhibitor)
Discontinued in Phase 2: Putrescine (inhibitor)
Terminated: MGBG (inhibitor); CGP-40215A (modulator)
Investigative: 5'-Deoxy-5'-(N,N-dimethylamino)adenosine (inhibitor); Hydroxyalanine (inhibitor); 5'-Deoxy-5'-dimethylsulfonioadenosine chloride (inhibitor); [(2-aminooxyethyl)methylamino]-5'-deoxyadenosine (inhibitor); 5'-([(Z)-4-amino-2-butenyl]methylamino)-5'-deoxyadenosine (inhibitor); 5'-Deoxy-5'-(N,N-dimethylamino)-8-methyladenosine (inhibitor); 5'-deoxy-5'-[(3-hydrazinopropyl)methylamino]adenosine (inhibitor)
